Disease: spinocerebellar ataxia type 25
Species: Homo sapiens
Database: GenCC gene-disease validity submissions
Identifier: MONDO:0012103

Genes (1):
- PNPT1 (polyribonucleotide nucleotidyltransferase 1): limited (autosomal dominant, Ambry Genetics); moderate (autosomal dominant, PanelApp Australia) PMID:28594066 PMID:28645153; supportive (autosomal dominant, Orphanet) PMID:35411967
